Gene set: Lateral body wall defect
Species: Homo sapiens
Database: Enrichr library Rare Diseases AutoRIF Gene Lists
Set type: genes associated with a disease
Resource: https://amp.pharm.mssm.edu/geneshot/

Genes (16):
- PKHD1 (PKHD1 ciliary IPT domain containing fibrocystin/polyductin)
- TNF (tumor necrosis factor)
- MYF5 (myogenic factor 5)
- LPO (lactoperoxidase)
- ARC (activity regulated cytoskeleton associated protein)
- IL10 (interleukin 10)
- NES (nestin)
- TPR (translocated promoter region, nuclear basket protein)
- ADM (adrenomedullin)
- MPI (mannose phosphate isomerase)
- CDA (cytidine deaminase)
- ICAM1 (intercellular adhesion molecule 1)
- SMS (spermine synthase)
- STRAP (serine/threonine kinase receptor associated protein)
- POR (cytochrome p450 oxidoreductase)
- NUCLEOLIN (nucleolin multifunctional protein)
